chronic myelomonocytic leukemia
Rattus norvegicus, Rat Genome Database disease ontology annotations

A chronic leukemia characterized by monocytosis, increased monocytes in the bone marrow, variable degrees of dysplasia, but an absence of immature granulocytes in the blood.

Identifier: DOID:0080188
Synonyms: chronic myelomonocytic leukemias
Parent terms: is a chronic leukemia; is a myelodysplastic/myeloproliferative neoplasm; is a myeloid leukemia
Child terms with annotated genes: myeloproliferative disorder with eosinophilia (1)
Evidence codes: ISO sequence orthology; ISS sequence or structural similarity

Genes annotated directly (8):
- Cdkn2b (cyclin-dependent kinase inhibitor 2B): ISO PMID:12750705
- Ezh2 (enhancer of zeste 2 polycomb repressive complex 2 subunit): severity, ISO PMID:21339759
- Nras (NRAS proto-oncogene, GTPase): onset, ISO PMID:26082490
- Kdm6a (lysine demethylase 6A): ISS from MouseDO
- Csf3r (colony stimulating factor 3 receptor): disease progression, ISO PMID:23774674
- Gata2 (GATA binding protein 2): ISO from ClinVar PMID:20040766
- Tet2 (tet methylcytosine dioxygenase 2): ISO PMID:20693430
- Asxl1 (ASXL transcriptional regulator 1): disease progression, ISO PMID:20880116

Further genes annotated to more specific terms (1):
- Pdgfrb (platelet derived growth factor receptor beta)
